Set: HP_BILATERAL_SENSORINEURAL_HEARING_IMPAIRMENT
Species: Homo sapiens
Database: MSigDB 2026.2.Hs, Human Phenotype Ontology
Description: Bilateral sensorineural hearing impairment. A form of sensorineural hearing impairment that affects both ears. [https://orcid.org/0000-0002-0736-9199]
Exact source: HP:0008619

Members (98):
AARS1, ACOX1, ACTG1, ADAMTSL1, AFG3L2, ARSA, ATG7, ATP6V0A4, ATP6V1B2, BSND, CARS1, CATSPER2, CD109, CHCHD10, CHSY1, CLCNKA, CLCNKB, COA8, COL4A3, COL4A6, DAP3, DBR1, DCAF17, DNAJC19, DNAJC3,
DSPP, ERCC2, ERCC3, FLNA, FUS, GP1BA, GP1BB, GRXCR2, GTF2E2, GTF2H5, IARS2, IGF1, ITGA2, ITGA2B, ITGB3, KCNE1, KCNQ1, LETM1, LHFPL5, LOXHD1, MAP1B, MAP3K20, MARS2, MPEG1, MPLKIP,
MRAS, MT-CO1, MT-CO2, MT-CO3, MT-CYB, MT-ND1, MT-ND5, MT-ND6, MT-TC, MT-TF, MT-TH, MT-TK, MT-TL1, MT-TL2, MT-TQ, MT-TS1, MT-TS2, MT-TV, MT-TW, MYH14, MYO3A, MYO7A, NARS2, NAXD, POGZ,
POLG, POU3F4, PSAP, RBMX, RFC4, RNF113A, RNU5B-1, RRM2B, RTTN, SIX6, SLC12A2, SOX2, SPTBN1, SQSTM1, STRC, TARDBP, TARS1, TBC1D24, TBK1, TUBB3, TWNK, VCP, YARS1
